Disease: Idiopathic growth hormone deficiency
Species: Homo sapiens
Database: DisGeNET, all sources
UMLS: C0342381
Class: Disease or Syndrome

Score 0.1 to 0.3 (8):
- CSHL1 (chorionic somatomammotropin hormone like 1)
- NR5A1 (nuclear receptor subfamily 5 group A member 1)
- GHRH (growth hormone releasing hormone)
- GNRH1 (gonadotropin releasing hormone 1)
- GNRHR (gonadotropin releasing hormone receptor)
- KISS1 (KiSS-1 metastasis suppressor)
- TACR3 (tachykinin receptor 3)
- KISS1R (KISS1 receptor)

Score below 0.1, mostly text-mined (2):
GH1 IRF6
